UDP-glucose metabolic process (GO:0006011)
Drosophila melanogaster, FlyEnrichr library GO Biological Process 2018

Set type: genes annotated to a Gene Ontology biological process

Genes (10):
- UGP (UDP-glucose pyrophosphorylase)
- Ugt302C1 (UDP-glycosyltransferase family 302 member C1)
- Ugt35A1 (UDP-glycosyltransferase family 35 member A1)
- Ugt35B1 (UDP-glycosyltransferase family 35 member B1)
- Ugt36E1 (UDP-glycosyltransferase family 36 member E1)
- Ugt36F1 (UDP-glycosyltransferase family 36 member F1)
- Ugt37A1 (UDP-glycosyltransferase family 37 member A1)
- Ugt37B1 (UDP-glycosyltransferase family 37 member B1)
- Ugt37C1 (UDP-glycosyltransferase family 37 member C1)
- Ugt49B1 (UDP-glycosyltransferase family 49 member B1)
